class I DNA-(apurinic or apyrimidinic site) endonuclease activity
Caenorhabditis elegans, Gene Ontology annotations

Catalysis of the cleavage of an AP site 3' of the baseless site by a beta-lyase mechanism, leaving an unsaturated aldehyde, termed a 3'-(4-hydroxy-5-phospho-2-pentenal) residue, and a 5'-phosphate.

Identifier: GO:0140078
Synonyms: AP site-DNA 5'-phosphomonoester-lyase activity; class I DNA-(apurinic or apyrimidinic site) lyase activity; DNA-(apurinic or apyrimidinic site) 5'-phosphomonoester-lyase activity; DNA-(apurinic or apyrimidinic site) lyase activity
Parent terms: is a DNA-(apurinic or apyrimidinic site) endonuclease activity; is a carbon-oxygen lyase activity
Aspect: molecular function
Evidence codes: IEA electronic annotation

Genes annotated directly (1):
- nth-1 (Endonuclease III homolog): enables, IEA
